Immune cell, Pancreatic duct, Pancreatic Ductal Adenocarcinoma
Homo sapiens, CellMarker 2.0

Cell Ontology: CL:0000738
Papers: CXCR3 and Cognate Ligands are Associated with Immune Cell Alteration and Aggressiveness of Pancreatic Ductal Adenocarcinoma. Clinical cancer research : an official journal of the American Association for 2020 (PMID 32873571)
Tissue: Pancreatic duct
Condition: Pancreatic Ductal Adenocarcinoma

Marker genes (3):
- CTLA4 (cytotoxic T-lymphocyte associated protein 4): experiment (PMID 32873571)
- ENTPD1 (ectonucleoside triphosphate diphosphohydrolase 1): reported as CD39; experiment (PMID 32873571)
- FOXP3 (forkhead box P3): experiment (PMID 32873571)
